ANXA6 (Homo sapiens): relations recorded in curated interaction databases

ANXA6 interacts with A2M (HPRD) [PMID 15226301]; AADAT (BioGRID) [PMID 31536960]; ACTB (IntAct/HPRD) [PMID 15047060, 16944923]; ACTN4 (HPRD) [PMID 16944923]; ADSS2 (BioGRID) [PMID 22863883]; ANLN (BioGRID) [PMID 31586073]; ANXA1 (IntAct) [PMID 15047060]; ANXA2 (IntAct) [PMID 15047060]; APPL1 (BioGRID) [PMID 35831314]; ARHGAP24 (BioGRID) [PMID 36168627]; ATP4A (BioGRID) [PMID 17255364]; ATP5F1A (IntAct) [PMID 15047060]; ATP6V0A2 (IntAct/BioGRID) [PMID 28514442]; BIRC3 (BioGRID) [PMID 30948266]; CALD1 (BioGRID) [PMID 35271311]; CAV1 (IntAct/BioGRID) [PMID 31980649]; CCDC8 (BioGRID) [PMID 24711643]; CCNF (BioGRID) [PMID 36114006]; CD4 (IntAct/BioGRID) [PMID 15047060]; CD81 (IntAct) [PMID 32900848]; CD9 (IntAct) [PMID 23289620]; CDC73 (IntAct/BioGRID/HPRD) [PMID 16169070]; CEP192 (BioGRID) [PMID 35271311]; CERS2 (BioGRID) [PMID 33961781]; CFTR (IntAct) [PMID 36012204].
ANXA6 interacts with CGAS (BioGRID) [PMID 30471916]; CHCHD4 (BioGRID) [PMID 31536960]; CHST11 (IntAct/BioGRID) [PMID 30021884]; CPNE6 (IntAct/BioGRID) [PMID 30021884]; CR2 (BIND/BioGRID/HPRD) [PMID 1831222, 7753047]; CUL5 (IntAct/BioGRID) [PMID 21145461]; DDX3X (IntAct) [PMID 15047060]; DDX5 (IntAct) [PMID 15047060]; DHRS2 (IntAct) [PMID 15047060]; DNAJC2 (BioGRID) [PMID 35831314]; DOCK8 (IntAct/BioGRID) [PMID 32203420]; DYNLT1 (BioGRID) [PMID 28718761]; ECHS1 (BioGRID) [PMID 31536960]; EEF1B2 (IntAct) [PMID 15047060]; EIF3B (IntAct) [PMID 15047060]; EIF3C (IntAct) [PMID 15047060]; EIF3D (IntAct) [PMID 15047060]; EIF3E (IntAct) [PMID 15047060]; EIF3I (IntAct) [PMID 15047060]; EIF3K (IntAct) [PMID 15047060]; EIF3M (IntAct) [PMID 15047060]; EIF4A2 (IntAct) [PMID 15047060]; ENO1 (IntAct) [PMID 15047060]; ERBB2 (IntAct/BioGRID) [PMID 25640309]; EWSR1 (BioGRID) [PMID 24999758].
ANXA6 interacts with EZH2 (BioGRID) [PMID 36517590]; FARSB (IntAct) [PMID 15047060]; FLNA (HPRD) [PMID 16944923]; FOXC1 (BioGRID) [PMID 34551306]; FYN (HPRD) [PMID 8798684]; G3BP1 (BioGRID) [PMID 26777405]; GAPDH (IntAct) [PMID 15047060]; GNAI2 (IntAct) [PMID 15047060]; GOT1 (BioGRID) [PMID 22863883, 31536960]; GRB2 (IntAct) [PMID 12577067]; H2AX (IntAct/BioGRID) [PMID 20000738]; H2BC10 (IntAct) [PMID 15047060]; H2BC4 (IntAct) [PMID 15047060]; H2BC6 (IntAct) [PMID 15047060]; H2BC7 (IntAct) [PMID 15047060]; H2BC8 (IntAct) [PMID 15047060]; HNF4A (BIND) [PMID 14988562]; HNRNPA1 (IntAct) [PMID 15047060]; HNRNPA2B1 (IntAct) [PMID 15047060]; HNRNPD (IntAct) [PMID 15047060]; HNRNPH1 (IntAct/BioGRID) [PMID 15047060, 26760575]; HNRNPL (BioGRID) [PMID 28611215]; HPRT1 (BioGRID) [PMID 22863883]; HSP90AA1 (IntAct) [PMID 15047060]; HSP90AB1 (IntAct) [PMID 15047060].
ANXA6 interacts with HSPA1A (BioGRID) [PMID 32687490]; HSPA1B (BioGRID) [PMID 32687490]; HSPA7 (BioGRID) [PMID 32687490]; HSPA8 (IntAct/BioGRID) [PMID 15047060, 32687490]; HSPD1 (IntAct) [PMID 15047060]; IDH1 (BioGRID) [PMID 22863883]; IL16 (IntAct/BioGRID) [PMID 32296183]; KCTD9 (BioGRID) [PMID 36055981]; KPNB1 (IntAct) [PMID 15047060]; KRT1 (HPRD) [PMID 16944923]; KRT10 (HPRD) [PMID 16944923]; KRT8 (HPRD) [PMID 16944923]; KYAT3 (BioGRID) [PMID 31536960]; LCK (IntAct) [PMID 15047060]; LINC00632 (BioGRID) [PMID 36527092]; LINC01554 (BioGRID) [PMID 30809309]; LMNA (BioGRID) [PMID 24623722, 32344865]; LRP1 (HPRD) [PMID 15226301]; LRPPRC (IntAct) [PMID 15047060]; LRRC45 (IntAct/BioGRID) [PMID 30021884]; MAPT (IntAct) [PMID 29636414, 35063084]; MCFD2 (BioGRID) [PMID 31536960]; METTL14 (IntAct/BioGRID) [PMID 29507755]; METTL18 (BioGRID) [PMID 23349634]; MLH1 (IntAct/BioGRID) [PMID 20706999].
ANXA6 interacts with MME (IntAct) [PMID 15047060, 23289620]; MOB3C (BioGRID) [PMID 37536630]; MSH2 (BioGRID) [PMID 26344197]; MTAP (BioGRID) [PMID 22863883]; MTNR1B (IntAct/BioGRID) [PMID 26514267]; MYL12A (IntAct) [PMID 15047060]; MYL6 (IntAct) [PMID 15047060]; NAMPT (BioGRID) [PMID 22863883]; NAPA (IntAct/BioGRID) [PMID 30833792]; NCL (IntAct) [PMID 15047060]; NFE2L2 (IntAct) [PMID 34591642]; NPM1 (IntAct) [PMID 15047060]; NR3C1 (BioGRID) [PMID 31182584]; NTRK1 (BioGRID) [PMID 25921289]; OGT (BioGRID) [PMID 32994395]; OXCT1 (BioGRID) [PMID 31536960]; PAK6 (BioGRID) [PMID 33961781]; PDE4B (BioGRID) [PMID 34039624]; PHB1 (IntAct) [PMID 15047060]; PINK1 (BioGRID) [PMID 31300519]; PLEC (HPRD) [PMID 16944923]; PLS3 (BioGRID) [PMID 22863883]; POLE3 (BioGRID) [PMID 22863883]; PPME1 (BioGRID) [PMID 26499835]; PRKCA (BioGRID) [PMID 9480874].
ANXA6 interacts with PRNP (IntAct/BioGRID) [PMID 29791485]; PTK2B (HPRD) [PMID 8798684]; RACK1 (IntAct) [PMID 15047060]; RAF1 (BioGRID) [PMID 36244648]; RAN (IntAct) [PMID 15047060]; RASA1 (BIND/BioGRID/HPRD) [PMID 8798684, 10571081]; RHOU (BioGRID) [PMID 26598620]; RIGI (BioGRID) [PMID 32513696]; RPL11 (IntAct) [PMID 15047060]; RPL18 (IntAct) [PMID 15047060]; RPL22 (IntAct) [PMID 15047060]; RPL7 (IntAct) [PMID 15047060]; RPL7A (IntAct/BioGRID) [PMID 15047060, 30021884]; RPLP0 (IntAct) [PMID 15047060]; RPLP1 (IntAct) [PMID 15047060]; RPS10 (IntAct) [PMID 15047060]; RPS12 (IntAct) [PMID 15047060]; RPS13 (IntAct) [PMID 15047060]; RPS18 (IntAct) [PMID 15047060]; RPS19 (IntAct) [PMID 15047060]; RPS24 (IntAct) [PMID 15047060]; RPS3A (IntAct) [PMID 15047060]; RPS4X (IntAct) [PMID 15047060]; RPS7 (IntAct) [PMID 15047060]; RPS8 (IntAct) [PMID 15047060].
ANXA6 interacts with RPS9 (IntAct) [PMID 15047060]; RPSA (IntAct) [PMID 15047060]; S100A1 (BioGRID/HPRD) [PMID 9883272]; S100B (BioGRID/HPRD) [PMID 9883272]; SF1 (IntAct) [PMID 26420826]; SHOC2 (IntAct/BioGRID) [PMID 31980649]; SIRT7 (BioGRID) [PMID 22586326]; SMURF1 (BioGRID) [PMID 20804422]; SNCA (BioGRID) [PMID 17893145]; SPTAN1 (HPRD) [PMID 16944923]; SSRP1 (IntAct) [PMID 15047060]; TAOK3 (BioGRID) [PMID 31536960]; TBCB (BioGRID) [PMID 26344197]; THOP1 (BioGRID) [PMID 22863883]; TIPARP (BioGRID) [PMID 35439318]; TJP1 (IntAct/BioGRID/HPRD) [PMID 16944923]; TNPO1 (IntAct) [PMID 15047060]; TPD52 (HPRD) [PMID 15576473]; TRIM25 (BioGRID) [PMID 29117863]; TRIM67 (BioGRID) [PMID 36215168]; TUBA1A (IntAct) [PMID 15047060]; TUBA1C (HPRD) [PMID 16944923]; TUBB (IntAct/BioGRID/HPRD) [PMID 15047060, 16944923, 34079125]; TUBB4A (HPRD) [PMID 16944923]; TXN2 (BioGRID) [PMID 26344197].
ANXA6 interacts with U2AF2 (BioGRID) [PMID 26641092]; UBB (IntAct) [PMID 15047060]; UBE2A (BioGRID) [PMID 28031328]; UBE2H (BioGRID) [PMID 22863883]; UCHL1 (BioGRID) [PMID 32606430]; VDAC1 (IntAct) [PMID 15047060]; VDAC2 (IntAct) [PMID 15047060]; VDAC3 (IntAct) [PMID 15047060]; VIM (IntAct/HPRD) [PMID 15047060, 16944923]; VIRMA (BioGRID) [PMID 29507755]; XPNPEP1 (BioGRID) [PMID 35831314]; YBX1 (IntAct) [PMID 15047060]; ZRANB1 (BioGRID) [PMID 35944360].
ANXA6 is in a complex with A2M (CORUM) [PMID 15226301]; LRP1 (CORUM) [PMID 15226301].